Rho GTPase binding (GO:0017048)
Drosophila melanogaster, FlyEnrichr library GO Molecular Function 2018

Set type: genes annotated to a Gene Ontology molecular function

Genes (15):
- scra (scraps)
- Pak (p21-activated kinase)
- Pak3 (Pak3)
- Whamy (WHAMM and JMY related)
- mbt (mushroom bodies tiny)
- RhoGDI (RhoGDI)
- par-6 (par-6)
- CG30183 (uncharacterized protein)
- RhoGAP92B (Rho GTPase activating protein at 92B)
- dia (diaphanous)
- RacGAP84C (Rac GTPase activating protein at 84C)
- Spec2 (Spec2)
- pbl (pebble)
- Sec3 (Secretory 3)
- RhoGAP18B (Rho GTPase activating protein at 18B)
